# Angiogenesis

Organism: Homo sapiens
Source: Harmonizome dataset PANTHER Pathways
Set type: pathway
Association: protein-pathway associations from curated pathways
Measurement: association by literature curation

Blood vessel formation when new vessels emerge from the proliferation of pre-existing blood vessels. (Gene Ontology, GO_0001525)

Genes (141):
- PDGFRA (platelet derived growth factor receptor alpha)
- PDGFA (platelet derived growth factor subunit A)
- PRKCQ (protein kinase C theta)
- BIRC5 (baculoviral IAP repeat containing 5)
- PIK3R3 (phosphoinositide-3-kinase regulatory subunit 3)
- PIK3CG (phosphatidylinositol-4,5-bisphosphate 3-kinase catalytic subunit gamma)
- PDGFRB (platelet derived growth factor receptor beta)
- PIK3R1 (phosphoinositide-3-kinase regulatory subunit 1)
- NOS3 (nitric oxide synthase 3)
- PRKCI (protein kinase C iota)
- MAPK14 (mitogen-activated protein kinase 14)
- NCK1 (NCK adaptor protein 1)
- CRKL (CRK like proto-oncogene, adaptor protein)
- RAF1 (Raf-1 proto-oncogene, serine/threonine kinase)
- MAP2K4 (mitogen-activated protein kinase kinase 4)
- FZD1 (frizzled class receptor 1)
- HIF1A (hypoxia inducible factor 1 subunit alpha)
- MAP3K1 (mitogen-activated protein kinase kinase kinase 1)
- SHC1 (SHC adaptor protein 1)
- PTPRB (protein tyrosine phosphatase receptor type B)
- GRB14 (growth factor receptor bound protein 14)
- PLD2 (phospholipase D2)
- PTK2 (protein tyrosine kinase 2)
- PRKCA (protein kinase C alpha)
- PRKD1 (protein kinase D1)
- PIK3C3 (phosphatidylinositol 3-kinase catalytic subunit type 3)
- JAG2 (jagged canonical Notch ligand 2)
- PLCG1 (phospholipase C gamma 1)
- DLL4 (delta like canonical Notch ligand 4)
- NRAS (NRAS proto-oncogene, GTPase)
- ARHGAP8 (Rho GTPase activating protein 8)
- PLD1 (phospholipase D1)
- FZD3 (frizzled class receptor 3)
- PIK3C2B (phosphatidylinositol-4-phosphate 3-kinase catalytic subunit type 2 beta)
- PRKCG (protein kinase C gamma)
- EPHB2 (EPH receptor B2)
- SHC2 (SHC adaptor protein 2)
- MAPK1 (mitogen-activated protein kinase 1)
- JAK1 (Janus kinase 1)
- WNT2 (Wnt family member 2)
- SPHK2 (sphingosine kinase 2)
- FRS2 (fibroblast growth factor receptor substrate 2)
- NOTCH4 (notch receptor 4)
- ARAF (A-Raf proto-oncogene, serine/threonine kinase)
- RHOC (ras homolog family member C)
- WNT2B (Wnt family member 2B)
- NCK2 (NCK adaptor protein 2)
- MAPKAPK3 (MAPK activated protein kinase 3)
- WNT7A (Wnt family member 7A)
- GRB7 (growth factor receptor bound protein 7)
- KDR (kinase insert domain receptor)
- NOTCH1 (notch receptor 1)
- SOS1 (SOS Ras/Rac guanine nucleotide exchange factor 1)
- F3 (coagulation factor III, tissue factor)
- AKT3 (AKT serine/threonine kinase 3)
- PDGFC (platelet derived growth factor C)
- GSK3B (glycogen synthase kinase 3 beta)
- PLA2G4D (phospholipase A2 group IVD)
- PAK1 (p21 (RAC1) activated kinase 1)
- PXN (paxillin)
- PLA2G4C (phospholipase A2 group IVC)
- MAP2K1 (mitogen-activated protein kinase kinase 1)
- DVL1 (dishevelled segment polarity protein 1)
- SPHK1 (sphingosine kinase 1)
- ARHGAP1 (Rho GTPase activating protein 1)
- VEGFA (vascular endothelial growth factor A)
- F2R (coagulation factor II thrombin receptor)
- AKT2 (AKT serine/threonine kinase 2)
- RHOB (ras homolog family member B)
- BAD (BCL2 associated agonist of cell death)
- PDGFB (platelet derived growth factor subunit B)
- PRKD3 (protein kinase D3)
- JAG1 (jagged canonical Notch ligand 1)
- PIK3CA (phosphatidylinositol-4,5-bisphosphate 3-kinase catalytic subunit alpha)
- AXIN1 (axin 1)
- PDGFD (platelet derived growth factor D)
- MAP2K2 (mitogen-activated protein kinase kinase 2)
- DVL3 (dishevelled segment polarity protein 3)
- DOK2 (docking protein 2)
- FGFR1 (fibroblast growth factor receptor 1)
- PAK3 (p21 (RAC1) activated kinase 3)
- WNT1 (Wnt family member 1)
- NOTCH2 (notch receptor 2)
- JUN (Jun proto-oncogene, AP-1 transcription factor subunit)
- PIK3R2 (phosphoinositide-3-kinase regulatory subunit 2)
- TEK (TEK receptor tyrosine kinase)
- WNT5A (Wnt family member 5A)
- RBPJL (recombination signal binding protein for immunoglobulin kappa J region like)
- PRKD2 (protein kinase D2)
- BRAF (B-Raf proto-oncogene, serine/threonine kinase)
- HRAS (HRas proto-oncogene, GTPase)
- CASP9 (caspase 9)
- TCF7 (transcription factor 7)
- SH2D2A (SH2 domain containing 2A)
- APC2 (APC regulator of Wnt signaling pathway 2)
- EFNB1 (ephrin B1)
- WNT10A (Wnt family member 10A)
- F7 (coagulation factor VII)
- WNT5B (Wnt family member 5B)
- CRK (CRK proto-oncogene, adaptor protein)
- TCF7L2 (transcription factor 7 like 2)
- STAT3 (signal transducer and activator of transcription 3)
- PLA2G4A (phospholipase A2 group IVA)
- PLCG2 (phospholipase C gamma 2)
- STAT1 (signal transducer and activator of transcription 1)
- ETS1 (ETS proto-oncogene 1, transcription factor)
- MAPK3 (mitogen-activated protein kinase 3)
- DVL2 (dishevelled segment polarity protein 2)
- DLL1 (delta like canonical Notch ligand 1)
- ANGPT2 (angiopoietin 2)
- EFNB2 (ephrin B2)
- PIK3C2A (phosphatidylinositol-4-phosphate 3-kinase catalytic subunit type 2 alpha)
- APC (APC regulator of Wnt signaling pathway)
- RHOA (ras homolog family member A)
- PIK3CB (phosphatidylinositol-4,5-bisphosphate 3-kinase catalytic subunit beta)
- DLL3 (delta like canonical Notch ligand 3)
- DLK1 (delta like non-canonical Notch ligand 1)
- PRKCB (protein kinase C beta)
- HSPB1 (heat shock protein family B (small) member 1)
- PAK2 (p21 (RAC1) activated kinase 2)
- PRKCZ (protein kinase C zeta)
- FOS (Fos proto-oncogene, AP-1 transcription factor subunit)
- EPHB1 (EPH receptor B1)
- PRKCE (protein kinase C epsilon)
- MAPK8 (mitogen-activated protein kinase 8)
- RASA1 (RAS p21 protein activator 1)
- FZD2 (frizzled class receptor 2)
- FZD5 (frizzled class receptor 5)
- EPHB3 (EPH receptor B3)
- MAPKAPK2 (MAPK activated protein kinase 2)
- SRC (SRC proto-oncogene, non-receptor tyrosine kinase)
- FGF1 (fibroblast growth factor 1)
- AKT1 (AKT serine/threonine kinase 1)
- WNT10B (Wnt family member 10B)
- RBPJ (recombination signal binding protein for immunoglobulin kappa J region)
- PRKCD (protein kinase C delta)
- PIK3CD (phosphatidylinositol-4,5-bisphosphate 3-kinase catalytic subunit delta)
- PRKCH (protein kinase C eta)
- ANGPT1 (angiopoietin 1)
- WNT7B (Wnt family member 7B)
- CTNNB1 (catenin beta 1)

Link: http://www.pantherdb.org/pathway/pathDetail.do?clsAccession=P00005
